# Human rhinovirus B92 2C

Organism: Homo sapiens
Source: Enrichr library Virus-Host PPI P-HIPSTer 2020
Set type: human proteins that interact, or are predicted to interact, with a virus or viral protein
Resource: http://phipster.org/

Genes (39):
- ANK1 (ankyrin 1)
- ANK2 (ankyrin 2)
- ANK3 (ankyrin 3)
- ANKRD17 (ankyrin repeat domain 17)
- ANKRD20A4P (ankyrin repeat domain 20 family member A4, pseudogene)
- ANKRD42 (ankyrin repeat domain 42)
- ANKRD44 (ankyrin repeat domain 44)
- ASB3 (ankyrin repeat and SOCS box containing 3)
- ASB4 (ankyrin repeat and SOCS box containing 4)
- ASB5 (ankyrin repeat and SOCS box containing 5)
- ATAD3A (ATPase family AAA domain containing 3A)
- ATM (ATM serine/threonine kinase)
- BRCA1 (BRCA1 DNA repair associated)
- ESPN (espin)
- FN1 (fibronectin 1)
- GRB2 (growth factor receptor bound protein 2)
- ILK (integrin linked kinase)
- KIDINS220 (kinase D interacting substrate 220)
- NOTCH4 (notch receptor 4)
- PPP1R12B (protein phosphatase 1 regulatory subunit 12B)
- RAD23B (RAD23 nucleotide excision repair protein B)
- RIPK4 (receptor interacting serine/threonine kinase 4)
- SFN (stratifin)
- SPG7 (SPG7 matrix AAA peptidase subunit, paraplegin)
- SRC (SRC proto-oncogene, non-receptor tyrosine kinase)
- STAT1 (signal transducer and activator of transcription 1)
- STAT3 (signal transducer and activator of transcription 3)
- TAP2 (transporter 2, ATP binding cassette subfamily B member)
- TERF1 (telomeric repeat binding factor 1)
- TERF2 (telomeric repeat binding factor 2)
- TK1 (thymidine kinase 1)
- TNKS2 (tankyrase 2)
- VCP (valosin containing protein)
- YWHAB (tyrosine 3-monooxygenase/tryptophan 5-monooxygenase activation protein beta)
- YWHAE (tyrosine 3-monooxygenase/tryptophan 5-monooxygenase activation protein epsilon)
- YWHAG (tyrosine 3-monooxygenase/tryptophan 5-monooxygenase activation protein gamma)
- YWHAH (tyrosine 3-monooxygenase/tryptophan 5-monooxygenase activation protein eta)
- YWHAQ (tyrosine 3-monooxygenase/tryptophan 5-monooxygenase activation protein theta)
- YWHAZ (tyrosine 3-monooxygenase/tryptophan 5-monooxygenase activation protein zeta)
